# PMC9795334-mmc3.xlsx-Sheet1-HSC 16Hr Serum UP

Organism: Homo sapiens
Source: Enrichr library Rummagene signatures
Set type: gene sets mined from supplementary tables of open-access papers
Resource: https://rummagene.com/

Labelled up (263):
FASTKD3, PPAT, TRUB2, RNASEH2A, ELOVL1, TK1, NAA50, YDJC, CENPK, BYSL, BLM, PDCD2L, H4C3, RPRD1A, SNRNP35, UMPS, TTI2, PLSCR1, UBE2M, H4C5, CSF2RB, KPNA2, DDX49, DNPH1, TIMM21,
MRPL12, ENTPD4, H3C13, DLGAP5, SMC4, RBM28, CCND1, ASF1B, AGPAT5, STAP1, TMEM238, CDCA3, TUBA8, SAR1B, TACC3, H4C14, TUBA1B, RRM2, CD53, H4C12, UBASH3B, INCENP, IDH3A, PLAGL1, KIF20B,
H4C1, H4C8, MIF, GINS1, MRPS2, LSM2, SLCO4A1, TOMM70, KATNBL1, AKAP10, PFDN4, MTCH2, PIK3AP1, COA4, PPP1R14B, BIRC5, BEND3, EXOSC1, PGK1, MDN1, H4C16, SLC7A5, SGF29, SRSF10, CAND1,
DHRS13, OLA1, NUP43, OXNAD1, CDCA8, SLC1A5, H4C9, EIF2D, HMOX1, H4C15, LPAR2, H2AC4, NOP14, ARHGAP11A, PRRG1, NCBP1, ST3GAL5, CHTF18, CGAS, B4GALT5, PSMD13, NME1, ASNS, OBI1, TOMM40,
NDUFAF6, TRIP13, NKAIN1, UBE2C, THAP7, MTRF1, NUP58, MACROH2A1, FIGNL1, REXO2, SRPRB, CDC20, NEK6, SCO2, SLC19A1, FEN1, H4C4, LAT2, RTN4IP1, S100A6, NHP2, ATAD3A, RFC4, APOO, SKP2,
NVL, TPX2, MYBL2, LRRC59, MRPS18B, INTS4, PLK1, PSMD12, BRI3BP, WDR75, GEM, TSEN2, RECQL, MRPS12, TMEM109, DUT, ME2, ATAD3C, INTS11, SLC25A5, GMNN, ITPRIPL1, EXO1, CDK1, CFP,
UXT, TIMM50, MEMO1, ADK, OAS3, KIF20A, ENDOD1, MTFP1, DIS3, ATAD3B, KIF22, TMEM97, GSN, TUBB, PHB1, BRIP1, H1-4, TIMM13, H3C15, LAP3, GART, SHCBP1, H4C6, AARSD1, WDR77,
SLC29A1, PBDC1, ANKLE1, IWS1, SPC25, H4C13, EEF1E1, SCAMP3, POLE2, NUBP1, RPA1, SRM, RAD54L, UTP20, H1-1, PEG10, NPTN, CIDEB, GLIPR1, DND1, USP14, ADSL, H4C2, TRUB1, POLQ,
PRMT7, CCDC124, KPNA3, PSMC3IP, NQO1, PPID, WDR74, PSMD14, MRPL20, EXOSC6, TTLL5, H3C14, CCNB1, RPSA2, MTHFD2, SPIDR, HRAS, LYAR, CYCS, RAD51, CMSS1, MRPL51, ST6GALNAC4, RPSA, H4C11,
KNL1, PRRG4, PLP2, COX11, BCL2L1, SDF2L1, NDUFAF4, RECQL4, IL12RB2, RACGAP1, ATF6B, TIPIN, SGO1, GEMIN4, CMC2, LCORL, NUP37, NOC4L, AIMP2, H2AC8, CTPS1, KNTC1, NUDC, DCTPP1, CDC6,
PTGES3L-AARSD1, MYG1, MYO1E, CINP, L2HGDH, MTHFD1L, PRPF31, MRPL15, GRPEL1, S100A4, AHCY, RANBP1, UHRF1

Study: PMC9795334
